Abnormal NK Cell Morphology MP:0005068
Mus musculus, Enrichr library MGI Mammalian Phenotype Level 4 2024

Set type: genes associated with a phenotype
Resource: http://www.informatics.jax.org/

Genes (9):
- Inpp5d (inositol polyphosphate-5-phosphatase D)
- Ikzf1 (IKAROS family zinc finger 1)
- Pmaip1 (phorbol-12-myristate-13-acetate-induced protein 1)
- URAHP
- Foxo3 (forkhead box O3)
- Cd247 (CD247 antigen)
- Txnip (thioredoxin interacting protein)
- S1pr5 (sphingosine-1-phosphate receptor 5)
- Bcl2l11 (BCL2 like 11)
